Organism: Drosophila melanogaster
Source: TFLink, small- and large-scale evidence

Targets (35):
CG13390-RA, gw, CG31808-RC, SLC5A11, mEFTu1, CG18428, RpS3A, Tcs5, CG17294, CG8419, CG13018, plexA-RB, eIF4EHP, Ide, Pdrg1, rdgB, SNF4Agamma, PlexA, CG13390, CG18428-RA, CG1888, CG32115, CHMP2B, Hex-A, Hers,
pdgy, CG17778, CG42268, Pal1, elav, RhoBTB, pnut, mRpL23, cmb, CG13016

Transcription factor: Dmel\CG10669 (uncharacterized protein)
